microRNA: rno-miR-148b-3p
Species: Rattus norvegicus
Database: miRDB v6.0
Method: targets predicted by MirTarget, scored from 50 to 100; a score above 80 is most likely real

Predicted targets, score 80 to 90 (75):
- Aftph (aftiphilin)
- Ahrr (aryl-hydrocarbon receptor repressor)
- Arhgap21 (Rho GTPase activating protein 21)
- Arhgef37 (Rho guanine nucleotide exchange factor 37)
- Atp7a (ATPase copper transporting alpha)
- Bach2 (BACH transcriptional regulator 2)
- Bmp3 (bone morphogenetic protein 3)
- Cand1 (cullin-associated and neddylation-dissociated 1)
- Ccdc71 (coiled-coil domain containing 71)
- Cckbr (cholecystokinin B receptor)
- Cdkn1b (cyclin-dependent kinase inhibitor 1B)
- Chuk (component of inhibitor of nuclear factor kappa B kinase complex)
- Col2a1 (collagen type II alpha 1 chain)
- Coro6 (coronin 6)
- Cox18 (cytochrome c oxidase assembly factor COX18)
- Csf1 (colony stimulating factor 1)
- Cxcl13 (C-X-C motif chemokine ligand 13)
- Dcp2 (decapping mRNA 2)
- Dgcr8 (DGCR8 microprocessor complex subunit)
- Esrrg (estrogen-related receptor gamma)
- Fcho2 (FCH and mu domain containing endocytic adaptor 2)
- Fmr1 (fragile X messenger ribonucleoprotein 1)
- Gap43 (growth associated protein 43)
- Gpm6a (glycoprotein m6a)
- Gpr180 (G protein-coupled receptor 180)
- Gtf2h1 (general transcription factor IIH subunit 1)
- Helz2 (helicase with zinc finger 2)
- Hmg20a (high mobility group 20A)
- Ing2 (inhibitor of growth family, member 2)
- Inhbb (inhibin subunit beta B)
- Kdelr2 (KDEL endoplasmic reticulum protein retention receptor 2)
- Lgalsl (galectin-like)
- Ltbp1 (latent transforming growth factor beta binding protein 1)
- Macir (macrophage immunometabolism regulator)
- Marchf2 (membrane associated ring-CH-type finger 2)
- Mllt10 (MLLT10, histone lysine methyltransferase DOT1L cofactor)
- Mmd (monocyte to macrophage differentiation-associated)
- Mtmr10 (myotubularin related protein 10)
- Nrarp (Notch-regulated ankyrin repeat protein)
- Nsd2 (nuclear receptor binding SET domain protein 2)
- Pgm2l1 (phosphoglucomutase 2-like 1)
- Pou3f2 (POU class 3 homeobox 2)
- Ppp1r10 (protein phosphatase 1, regulatory subunit 10)
- Ppp1r9b (protein phosphatase 1, regulatory subunit 9B)
- Ppp6r1 (protein phosphatase 6, regulatory subunit 1)
- Prickle2 (prickle planar cell polarity protein 2)
- Prkcz (protein kinase C, zeta)
- Rab34 (RAB34, member RAS oncogene family)
- Rbm24 (RNA binding motif protein 24)
- Rfc1 (replication factor C subunit 1)
- Rgma (repulsive guidance molecule BMP co-receptor a)
- Rpe65 (retinoid isomerohydrolase RPE65)
- Rph3al (rabphilin 3A-like (without C2 domains))
- S1pr1 (sphingosine-1-phosphate receptor 1)
- Sgcb (sarcoglycan, beta)
- Slc24a3 (solute carrier family 24 member 3)
- Slc36a4 (solute carrier family 36 member 4)
- Slco4a1 (solute carrier organic anion transporter family, member 4a1)
- Smurf2 (SMAD specific E3 ubiquitin protein ligase 2)
- Snap47 (synaptosome associated protein 47)
- Snx27 (sorting nexin 27)
- St8sia3 (ST8 alpha-N-acetyl-neuraminide alpha-2,8-sialyltransferase 3)
- Stam (signal transducing adaptor molecule)
- Stard13 (StAR-related lipid transfer domain containing 13)
- Synj1 (synaptojanin 1)
- Tbl1xr1 (TBL1X/Y related 1)
- Tbp (TATA box binding protein)
- Tmem266 (transmembrane protein 266)
- Tnpo1 (transportin 1)
- Trak1 (trafficking kinesin protein 1)
- Ube2d1 (ubiquitin-conjugating enzyme E2D 1)
- Ube2d3 (ubiquitin-conjugating enzyme E2D 3)
- Usp32 (ubiquitin specific peptidase 32)
- Xpo4 (exportin 4)
- Zfp819 (zinc finger protein 819)

Predicted targets, score 90 to 100 (52):
Adamts15 Arfip1 Arl6ip1 B4galt5 Bcl2l11 Bicc1 C1galt1 C7h8orf82 Cabp7 Canx Cdk19 Cds1 Cnih4 Col4a1 Elavl4 Epn2 Errfi1 Gadd45a Ino80 Jph3 Kat7 Kiaa0232 Map3k9 Mdfic Meox2
Mettl15 Mmp15 Ncoa1 Neurl4 Npepl1 Nptn Nptx1 Phf3 Plaa Ralbp1 Rem2 Rnf38 Sik1 Slc24a2 Sms Snn Sos2 Tgfa Tmem54 Tnrc6a Ube3b Ucp3 Usp33 Wdr20 Yipf1
Ywhab Zfyve26
